Organism: Rattus norvegicus
Source: miEAA, GO Annotations indirect mature

microRNAs (1):
rno-miR-192-5p

microRNA set: long-chain fatty acid transporter activity (GO:0005324)
